Signature: StemCell_Kocer08_864genes
Species: Homo sapiens
Database: GeneSigDB
Description: Table S2. List of the entire genes that are differentially expressed in either à6+/MHCI+ cells or à6+/MHCI- cells and are consistently upregulated or down regulated in both arrays \-\"sign indicates that the gene is upregulated in à6+/MHCI- cells. The numbers that show the difference in the level of gene expression are in log2 scale."
Tissue: Stem Cell
Study organism: Human
Platform: affy_U133A
Source paper: PMID 18667080, TableS21

Genes (795):
AAGAB, AAK1, ABAT, ABCB7, AC008074.1, AC010724.1, AC012379.1, AC124303.3, ACAT1, ACAT2, ACKR3, ACP1, ACSBG1, ACTN1, ACTR2, ACTR3, ADGRG2, ADGRL2, ADIPOQ, ADK, ADORA2B, ADSL, AGA, AHCYL1, AKAP12,
AKR1C2, AKTIP, ALDH1A2, ALDH3A2, AMD1, AMIGO2, AMMECR1, AMZ2, ANP32A, ANXA3, ANXA4, ANXA8, AP2M1, APBA3, APOBEC3B, APP, ARCN1, ARHGAP19, ARHGEF2, ARHGEF40, ARHGEF7, ARID4B, ARL1, ARL4C, ARL6IP5,
ARMC1, ARPC2, ARPC3, ART3, ASAH1, ASF1A, ASNSD1, ASPM, ASPN, ASS1, ATG12, ATIC, ATP2C2, ATP5F1B, ATP5F1C, ATP5MG, ATP5PO, ATP6AP2, ATP6V1D, ATP6V1H, ATP8A1, ATXN3, AURKA, AXL, BARD1,
BAZ1A, BBS9, BCKDHB, BCL2L13, BCLAF1, BRCA1, BRD2, BRD7, BRS3, BTF3, BTG1, BTN3A2, BTN3A3, BUB1B, BUB3, BUD31, C1QBP, C21orf91, C2CD3, CA12, CA2, CADPS2, CALB2, CALM1, CAMK2N1,
CAPN3, CAPZA2, CASP1, CASP6, CASQ1, CBR3, CCNB1, CCNB2, CCT2, CCT3, CCT5, CD200, CD24P4, CD47, CDC123, CDC42EP3, CDCA4, CDH10, CDH11, CDK1, CDK7, CDKN1C, CDKN2C, CDKN3, CDO1,
CDYL, CELF2, CENPA, CENPN, CENPS, CENPU, CEP192, CEP350, CEP55, CEP76, CERS6, CFAP298, CKAP2, CKMT1A, CKS1B, CKS2, CLDN10, CLEC2B, CLIP1, CMC2, CNIH4, CNOT7, COL14A1, COL17A1, COL1A2,
COL4A1, COL6A1, COL9A2, COPB1, COPS4, COQ2, COX6B1, CPE, CRIM1, CRK, CRKL, CRYM, CSE1L, CSNK1A1, CTB-36O1.6, CTD-2514K5.2, CTDSPL, CTSB, CTSC, CXCL14, CXCL8, CYB5R1, CYP11B1, CYP1B1, DCN,
DCT, DDX1, DDX39B, DDX3Y, DEGS1, DERL2, DHFR, DKK1, DLEU2, DLGAP4, DLGAP5, DLX4, DNAAF4, DNAJA1, DNAJA2, DNAJC2, DNAJC9, DND1, DNM1L, DOCK10, DPYSL2, DR1, DSG1, DTL, DYNC1LI1,
DYNLT1, DZANK1, ECPAS, ECT2, EDF1, EDNRA, EDNRB, EED, EEF1E1, EFEMP1, EFS, EGR1, EIF1AY, EIF2S1, EIF2S2, EIF3I, EIF4A3, EIF4E2, EIF5, EIF5B, ELF5, EMC7, EMP1, ENGASE, ENOSF1,
ENPP1, ENPP2, ENSA, ENTREP1, EPAS1, EPRS1, EPS15L1, ERAP2, ERGIC2, ERLIN1, ERMAP, ESD, ESF1, ESRRG, ETFA, ETS2, EXOSC7, EXOSC9, EXPH5, EZH2, FABP7, FAM174B, FAS, FAXDC2, FBL,
FBXO11, FBXO5, FBXW7, FGF9, FILIP1L, FLG, FOXC1, FOXF2, FOXN3, FRG1, FRZB, FST, FXYD6, FYN, FZD1, FZD7, GAS2, GCLC, GGH, GINS2, GLDC, GNAI3, GNB1, GNL3, GNRHR,
GPD1L, GPM6B, GPRASP1, GRB10, GSPT1, GSTM3, GSTM5, GTF2B, GTF3A, GTPBP4, GULP1, GYG2, H2AZ1, H2AZ2, HARS1, HBA1, HDAC9, HDDC2, HEBP1, HEPH, HEY1, HIBCH, HIKESHI, HIRA, HLA-A,
HLA-B, HLA-C, HLA-E, HMMR, HNMT, HNRNPA1, HNRNPC, HNRNPD, HNRNPM, HNRNPU, HOXB5, HPRT1, HSD11B1, HSDL2, HSP90AA1, HSPA14, HSPA4, HSPA5, HSPA9, HSPD1, HTATIP2, IGFBP3, IGFBP5, IGFBP7, IL18,
IL1R2, IL20RB, IMPA2, IMPACT, INPP1, IPO7, ISG20L2, ITGA10, ITGB1BP1, ITGB3BP, ITM2A, JRKL, KARS1, KDM4C, KDM5A, KDM6B, KIAA1549L, KIF11, KIF14, KIF15, KLHL24, KLHL7, KPNA2, KPNB1, KRR1,
LAMA4, LAMB4, LAMP1, LAMTOR5, LAP3, LAPTM4B, LDHB, LEPROT, LEPROTL1, LGALS7B, LGR5, LHX2, LIAS, LIMCH1, LMCD1, LRRC59, LSM3, LSM4, LTA4H, LTBP1, LTBP2, LUC7L3, LY6D, LYRM4, LZTS1,
M6PR, MACIR, MACROH2A1, MAD2L1, MAGED2, MAGI1, MAGOH, MAL, MALT1, MANF, MAP1B, MAPK13, MARCKSL1, MAST4, MBD4, MBP, MCAM, MCM2, MCM4, MCTS1, MCUB, MDH1, MELK, METAP2, METTL3,
MFSD1, MICAL2, MID1, MIF, MIPEP, MLANA, MLLT11, MLPH, MNMIP1, MORC4, MORF4L1, MRFAP1L1, MRM3, MRPL11, MRPL13, MRPL39, MRPL42, MRPS14, MRPS15, MSH2, MSH3, MSH6, MT1H, MT1X, MTCH2,
MTF2, MTPAP, MTUS1, MTX2, MYCBP, NAA15, NAA35, NACA4P, NASP, NAV2, NCAPG, NDC80, NDUFA8, NDUFB5, NDUFS1, NDUFV2, NEBL, NEDD9, NEFL, NEMP1, NFATC1, NFIB, NFKBIA, NGRN, NHP2,
NIP7, NIPA2, NIT2, NME1-NME2, NME7, NMI, NMRK1, NOVA1, NPEPPS, NPY1R, NRBF2, NUDC, NUDT1, NUDT15, NUDT21, NUDT4, NUDT6, NUDT9, NUP107, NUP205, NUP37, NUP88, NUSAP1, ODR4, OLFM4,
OPHN1, OR1D2, PAICS, PANK4, PAPSS1, PARP2, PBK, PBX2, PBX3, PCLAF, PCM1, PCNA, PCSK2, PDE3B, PDGFB, PDGFD, PDIA3, PDZRN3, PEX13, PEX16, PEX2, PGK1, PHF8, PIGF, PKP4,
PLA2G4B, PLAG1, PLAUR, PLPP1, PLPP3, PLSCR1, PLXNC1, PMAIP1, POGK, POGLUT1, POLE2, POLR3C, PON2, PPA1, PPIG, PPP1R7, PPP2R3A, PPP2R3C, PPP2R5C, PRC1, PRDX1, PRDX2, PRDX6, PRIM1, PRPF18,
PRPF19, PRPF4, PRPF40A, PRRG4, PRUNE1, PSEN1, PSIP1, PSMA1, PSMA2, PSMA3, PSMA5, PSMA6, PSMA7, PSMB1, PSMB10, PSMB4, PSMB6, PSMB8, PSMB9, PSMC2, PSMD1, PSMD12, PSMD14, PSMD6, PSME1,
PSMG1, PSPH, PTGER3, PTP4A2, PTPN2, PTS, PTTG1, PUM3, PWP1, PXDN, PYGL, RAB11A, RAB14, RAB2A, RAB31, RAB5IF, RACGAP1, RAD50, RAD51AP1, RAD51C, RAN, RARS1, RASGRP1, RASSF9, RBM25,
RCHY1, RDX, RECQL, REEP1, RFC2, RIN3, RIOK2, RIPOR1, RMND1, RNF13, RNF141, RORA, RP1-44A20.4, RP11-35N6.1, RP11-721G13.1, RP4-775C13.1, RP4-788L13.1, RPA2, RPL14, RPL37A, RPL39L, RPL5, RPN2, RPP40, RPS10,
RPS11, RPS16, RPS20, RPS9, RRAGC, RRAGD, RRM1, RRM2, RUNX1, RUNX3, RXYLT1, SAT1, SAYSD1, SCAMP1, SCRN1, SEC11A, SEC14L1, SECISBP2L, SEMA5A, SEPHS1, SERINC1, SERPINB7, SERPINE2, SF3B5, SGSM2,
SH3BP5, SHANK2, SHCBP1, SIDT2, SIN3B, SIRT3, SIVA1, SKAP2, SKP2, SLC24A2, SLC26A10P, SLC27A6, SLC2A3, SLC6A13, SLC6A14, SMAD1, SMARCA2, SMARCD2, SMC4, SNAPC1, SNORA69, SNORA70, SNORD14E, SNRK, SNRPA1,
SNW1, SNX2, SOBP, SOWAHC, SOX4, SOX9, SPC25, SPRR1B, SQOR, SRGN, SRP72, SRPK1, SRPRB, SRSF10, SRSF11, SRSF2, SRSF3, SRSF5, SRSF7, SSBP1, SSBP3, STAR, STAT2, STAT3, STON1,
SULF1, SUMO1, SUMO2, SYDE1, SYN2, SYNJ1, TAF1D, TAF5, TAF9, TARS1, TBC1D15, TBC1D9B, TBCB, TCEAL2, TCF7L2, TENT5A, TEX10, TFB2M, TFDP1, TFRC, TGFBI, THADA, THBS1, THY1, TIMM17A,
TIMM23, TIMM8A, TIPIN, TLCD3A, TLE4, TM2D1, TM2D3, TMEM126B, TMEM14A, TMEM14B, TMEM260, TMEM47, TMEM70, TNFRSF21, TNFSF10, TNPO1, TNS1, TOMM20, TOP2A, TOX, TP53AIP1, TPM1, TRAK1, TRAPPC4, TRIP13,
TRO, TRPS1, TSG101, TTC3, TTF1, TTK, TUBA1A, TUBB3, TUBB4A, TUG1, TUSC3, TXN, TYMS, TYRP1, UBE2D3, UBE2G2, UBE2K, UBE2V1, UBL5, UBR7, UBXN4, UFSP2, UGP2, UMPS, UNC50,
UQCR10, UQCRC1, UQCRC2, UQCRFS1, USO1, USP12, USP14, UTP18, VAMP1, VAMP8, VAT1, VCAN, VDAC1, VPS33B, VRK1, VSNL1, VWA8, WAPL, WFS1, WIF1, WIPI1, WNT4, YWHAB, YWHAQ, YWHAZ,
Y_RNA, ZBTB20, ZBTB35, ZC3H15, ZCCHC24, ZDHHC6, ZEB2, ZFAND3, ZIM2, ZKSCAN7, ZNF236, ZNF24, ZNF280A, ZNF573, ZNF710, ZNG1F, ZNHIT3, ZNHIT6, ZWILCH, ZWINT
